bis(5'-adenosyl)-hexaphosphatase activity
Xenopus tropicalis, Gene Ontology annotations

Catalysis of the reaction: P1-P6-bis(5'-adenosyl) hexaphosphate + H2O = AMP + adenosine 5'-pentaphosphate.

Identifier: GO:0034431
Synonyms: AP(6)A hydrolase activity; AP-6-A hydrolase activity; AP6A hydrolase activity; diadenosine 5',5'''-P1,P6-hexaphosphate hydrolase activity
Parent terms: is a pyrophosphatase activity
Aspect: molecular function
Evidence codes: IBA biological aspect of ancestor

Genes annotated directly (1):
- nudt4 (nudix hydrolase 4): enables, IBA
